Set: 14-3-3 domain
Species: Homo sapiens
Database: Harmonizome dataset InterPro Predicted Protein Domain Annotations
Link: https://www.ebi.ac.uk/interpro/entry/IPR023410
Set type: protein domain
Association: protein-protein domain associations by sequence similarity to domain signatures
Measurement: association by computational motif search

Genes (7):
SFN, YWHAB, YWHAE, YWHAG, YWHAH, YWHAQ, YWHAZ
